Organism: Mus musculus
Source: Enrichr library ChEA 2022
Set type: target genes near binding peaks of a transcription factor in ChIP experiments
Resource: https://maayanlab.cloud/chea3/

Genes (296):
Krt10, Vav3, Qprt, Pim1, Tsku, Lhx3, Rplp0, Pde4dip, Atf7ip2, Rps27a, Prkar2b, Vps9d1, Slfnl1, Guca1b, Echdc3, Phf19, Kif13a, Zfp609, Cmbl, Mrps25, Crkl, S1pr1, NBPF1, Rassf4, Ezr,
Scarb2, Asic4, Spc25, Kcnh2, Ptch1, MAP1LC3B2, Tgfbr3, Rnpepl1, Cox4i2, Slc9a2, Bnip3l, Rbm19, Upp2, Itln1, Cxxc5, Pdik1l, Pi16, Incenp, Crocc, Rnf187, Hspg2, Il17ra, Ddr1, Macc1, Spata9,
Myc, Smad3, Dhrs3, Sgk3, Hephl1, Fosl2, Mgat5, Man1a, Hira, Pdxk, Entpd4, Orai2, Necap2, Strn3, C1d, Stk31, Anxa3, Ndfip1, Slamf6, Alox5, Cripto, Lims1, Slc22a23, Zfat, Agpat3,
Fryl, Ece1, Ttll12, Fbln2, ZNF429, Srprb, Tubb2b, Fcamr, Atf3, Pank2, Bcl7b, Myh9, GYPE, ZNF273, Clpb, Cbfa2t3, Gde1, Lasp1, Rnf11, Lmo2, Ctdspl, Dnajc17, Ccnjl, Rhebl1, Zfp445,
Slfn14, St7, Jsrp1, Zbtb16, Hmbs, Dusp15, Ltv1, Coro2a, Gmcl1, Zfp691, Gfi1, Kit, Gp9, Apba2, Stat5a, Dnajc6, CALML5, Piezo1, ZNF709, Adar, Mdga1, Spry1, Zc3h18, Lin28a, OR4F5,
Tmprss11f, Gabrr2, Tmem120b, Ube2h, Ankrd46, Zdhhc7, Copz1, Zbtb8b, Zfp36l1, Lcp2, Arhgap12, Pcmtd2, Tex10, GOLGA8G, Gpr37l1, Tmem198, Nub1, F3, Alas2, Cped1, Dmbx1, Urod, Dck, Klf17, Fkbp1b,
Hdc, Plcl2, Xpr1, Calml3, Dync2li1, Txk, Dohh, Gnao1, Cttnbp2, Cpeb4, Col18a1, Cat, Zc3hav1, Gse1, Tgm2, Pdzk1ip1, Inpp5d, Pitx1, Prrc2b, Wdr26, Npl, Susd1, Ucp3, Gmpr, Hivep3,
CYP3A43, Nme6, Lgalsl, Cd34, Eral1, Cp, Guca1a, Tmpo, Rnf144a, Il6ra, St3gal4, Zbtb21, Drgx, GYPB, Rpp40, Mmd, CYP2A6, Rsph1, Adamtsl4, Paf1, Themis2, Gp6, Rnase10, Fam72a, Tgfbr1,
Slc2a1, Rps6ka4, St3gal2, Tmem214, ZNF595, Spata32, Btg2, Cr1l, Galnt2, Sumo3, Sptan1, Tbx1, Acsl6, Tfr2, Trim67, Efhc2, Cyp11a1, Tor3a, Zeb2, Kif2a, Dnajc16, NOX5, Iyd, Isca1, Itga8,
Plxna2, Dnah17, Hagh, Cdc42ep3, Dnajb6, Slc7a4, Upf2, Ric8a, Rnf168, Slc37a1, Furin, Itpr2, Ndufv1, Laptm5, Rnf8, Cnot10, Rdh16, Txlna, Hyi, Bmp2k, Dap, Limd1, Prf1, Il10, Dolpp1,
Sh2d1b1, Prelid2, Spaca3, Parvb, Zkscan6, Rln3, Glrx, Hnrnpf, Pcsk6, Ccnd3, Gypa, Tbc1d7, Ackr2, Aven, Adarb1, Txndc2, Ly86, Csf3r, Zfp593, Dcaf6, Ankrd27, Acin1, Slc22a1, Pear1, Usp20,
REN, Tarbp1, Plekhm3, Rragc, Reln, Crb2, Nr2f2, Vstm4, Glul, CYP3A5, Tspan7, Dock9, Pigm, Diaph1, Cdkal1, Tyms, Herc2, ACSM2B, ZNF175, Nup133, Ppp1r42

Gene list: RUNX1 30185409 ChIP-Seq K562 Mouse BoneMarrow Leukemia
Study: PMID:30185409
